Transcription factor: Ezh2 (enhancer of zeste 2 polycomb repressive complex 2 subunit)
Organism: Mus musculus
Source: TFLink, small- and large-scale evidence (part 2 of 5)

Targets, continued:
Cst3, Cst6, Cst7, Cst9, Cstad, Cstb, Cstdc1, Cstdc2, Cstf1, Cstf2, Cstf2t, Cstf3, Ctbp1, Ctbp2, Ctbs, Ctc1, Ctcf, Ctcfl, Ctdnep1, Ctdp1, Ctdsp1, Ctdsp2, Ctdspl, Ctdspl2, Cth,
Cthrc1, Ctif, Ctla4, Ctnna1, Ctnna2, Ctnna3, Ctnnal1, Ctnnb1, Ctnnbip1, Ctnnbl1, Ctnnd1, Ctnnd2, Ctns, Ctps1, Ctps2, Ctr9, Ctrc, Ctrl, Ctsa, Ctsb, Ctsc, Ctsd, Ctse, Ctsh, Ctsk,
Ctsl, Ctso, Ctsw, Cttn, Cttnbp2, Cttnbp2nl, Ctu1, Ctu2, Ctxn1, Ctxn2, Ctxn3, Ctxnd1, Cuedc1, Cuedc2, Cul1, Cul2, Cul3, Cul4a, Cul4b, Cul5, Cul7, Cul9, Cuta, Cutal, Cutc,
Cux1, Cux2, Cwc15, Cwc22, Cwc25, Cwc27, Cwf19l1, Cwf19l2, Cwh43, Cx3cl1, Cx3cr1, Cxadr, Cxcl1, Cxcl10, Cxcl11, Cxcl12, Cxcl13, Cxcl14, Cxcl16, Cxcl2, Cxcl3, Cxcl5, Cxcl9, Cxcr1, Cxcr4,
Cxcr5, Cxxc1, Cxxc4, Cxxc5, Cyb561, Cyb561a3, Cyb561d1, Cyb561d2, Cyb5a, Cyb5b, Cyb5d1, Cyb5d2, Cyb5r1, Cyb5r2, Cyb5r4, Cyb5rl, Cyba, Cybc1, Cybrd1, Cyc1, Cycs, Cyct, Cyfip1, Cyfip2, Cygb,
Cyhr1, Cyld, Cyp11a1, Cyp11b1, Cyp17a1, Cyp1a1, Cyp1a2, Cyp1b1, Cyp20a1, Cyp21a1, Cyp24a1, Cyp26a1, Cyp26b1, Cyp26c1, Cyp27a1, Cyp27b1, Cyp2a22, Cyp2ab1, Cyp2b10, Cyp2c66, Cyp2d22, Cyp2d26, Cyp2j13, Cyp2j9, Cyp2r1,
Cyp2s1, Cyp2u1, Cyp2w1, Cyp39a1, Cyp46a1, Cyp4a29, Cyp4b1, Cyp4f13, Cyp4f14, Cyp4f17, Cyp4f18, Cyp4v3, Cyp4x1, Cyp51, Cyp7b1, Cyren, Cyria, Cyrib, Cys1, Cysltr1, Cysrt1, Cystm1, Cyth1, Cyth2, Cyth3,
Cytip, Cytl1, Cyyr1, Czib, D030025P21Rik, D130043K22Rik, D130052B06Rik, D16Ertd472e, D17H6S53E, D1Pas1, D2hgdh, D330020A13Rik, D3Ertd751e, D430019H16Rik, D430041D05Rik, D5Ertd579e, D630036H23Rik, D630039A03Rik, D630044L22Rik, D630045J12Rik, D7Ertd443e, D8Ertd738e, D930020B18Rik, D930048N14Rik, Daam1,
Daam2, Dab1, Dab2, Dab2ip, Dach1, Dach2, Dact1, Dact2, Dact3, Dad1, Dag1, Dagla, Daglb, Dalrd3, Dand5, Dao, Dap, Dap3, Dapk1, Dapk2, Dapk3, Dapp1, Dars1, Dars2, Daw1,
Daxx, Dazap1, Dazap2, Dazl, Dbf4, Dbh, Dbi, Dbil5, Dbn1, Dbndd1, Dbndd2, Dbnl, Dbp, Dbr1, Dbt, Dbx1, Dcaf1, Dcaf10, Dcaf11, Dcaf12, Dcaf12l1, Dcaf12l2, Dcaf13, Dcaf15, Dcaf17,
Dcaf4, Dcaf5, Dcaf6, Dcaf7, Dcaf8, Dcakd, Dcbld1, Dcbld2, Dcc, Dcdc2a, Dcdc2b, Dcdc2c, Dchs1, Dchs2, Dck, Dclk1, Dclk2, Dclk3, Dclre1a, Dclre1b, Dclre1c, Dcp1a, Dcp1b, Dcp2, Dcph1,
Dcps, Dcst1, Dcstamp, Dctd, Dctn1, Dctn2, Dctn3, Dctn4, Dctn5, Dctn6, Dctpp1, Dcun1d1, Dcun1d2, Dcun1d3, Dcun1d4, Dcun1d5, Dcx, Dcxr, Dda1, Ddah1, Ddah2, Ddb1, Ddb2, Ddc, Ddhd1,
Ddhd2, Ddi2, Ddias, Ddit3, Ddit4, Ddit4l, Ddn, Ddost, Ddr1, Ddr2, Ddrgk1, Ddt, Ddx1, Ddx10, Ddx11, Ddx17, Ddx18, Ddx19a, Ddx19b, Ddx20, Ddx21, Ddx23, Ddx24, Ddx25, Ddx27,
Ddx28, Ddx31, Ddx39a, Ddx39b, Ddx3x, Ddx3y, Ddx4, Ddx41, Ddx42, Ddx43, Ddx46, Ddx47, Ddx49, Ddx50, Ddx51, Ddx52, Ddx54, Ddx55, Ddx56, Ddx59, Ddx6, Ddx60, Deaf1, Decr1, Decr2,
Dedd, Dedd2, Def6, Def8, Defb1, Defb10, Defb18, Defb2, Defb20, Defb21, Defb26, Defb28, Defb30, Defb36, Defb38, Defb42, Defb43, Defb45, Defb52, Defb6, Degs1, Degs2, Dek, Dele1, Dennd11,
Dennd1a, Dennd1b, Dennd2a, Dennd2b, Dennd2c, Dennd2d, Dennd3, Dennd4a, Dennd4b, Dennd4c, Dennd5a, Dennd5b, Dennd6b, Denr, Depdc1a, Depdc1b, Depdc5, Depdc7, Deptor, Dera, Derl1, Derl2, Derl3, Derpc, Des,
Desi1, Desi2, Det1, Deup1, Dexi, Dffa, Dffb, Dgat1, Dgat2, Dgcr2, Dgcr6, Dgcr8, Dgka, Dgkb, Dgkd, Dgke, Dgkg, Dgkh, Dgki, Dgkk, Dgkq, Dgkz, Dglucy, Dguok, Dhcr24,
Dhcr7, Dhdds, Dhdh, Dhfr, Dhh, Dhodh, Dhps, Dhrs1, Dhrs11, Dhrs13, Dhrs3, Dhrs4, Dhrs7, Dhrs7b, Dhrs7c, Dhrs9, Dhtkd1, Dhx15, Dhx16, Dhx29, Dhx30, Dhx32, Dhx33, Dhx34, Dhx35,
Dhx36, Dhx37, Dhx38, Dhx40, Dhx57, Dhx8, Dhx9, Diablo, Diaph1, Diaph2, Diaph3, Dicer1, Dido1, Dimt1, Dio1, Dio3, Dip2a, Dip2b, Dip2c, Dipk1a, Dipk1b, Dipk1c, Dipk2a, Diras1, Diras2,
Dis3, Dis3l, Dis3l2, Disc1, Disp1, Disp2, Disp3, Dixdc1, Dkk1, Dkk2, Dkk3, Dkk4, Dkkl1, Dlat, Dlc1, Dld, Dlec1, Dleu7, Dlg1, Dlg2, Dlg3, Dlg4, Dlg5, Dlgap1, Dlgap2,
Dlgap3, Dlgap4, Dlgap5, Dlk1, Dlk2, Dll1, Dll3, Dll4, Dlst, Dlx1, Dlx2, Dlx3, Dlx4, Dlx5, Dlx6, Dmac1, Dmac2, Dmac2l, Dmap1, Dmbt1, Dmbx1, Dmc1, Dmd, Dmgdh, Dmkn,
Dmpk, Dmrt1, Dmrt2, Dmrt3, Dmrta1, Dmrta2, Dmrtb1, Dmrtc1a, Dmrtc2, Dmtf1, Dmtn, Dmwd, Dmxl1, Dmxl2, Dna2, Dnaaf1, Dnaaf10, Dnaaf19, Dnaaf2, Dnaaf5, Dnaaf6, Dnah1, Dnah10, Dnah11, Dnah12,
Dnah14, Dnah17, Dnah2, Dnah3, Dnah6, Dnah7a, Dnah7c, Dnah8, Dnah9, Dnai1, Dnai2, Dnai3, Dnai4, Dnai7, Dnaja1, Dnaja2, Dnaja3, Dnaja4, Dnajb1, Dnajb12, Dnajb13, Dnajb14, Dnajb2, Dnajb3, Dnajb4,
Dnajb5, Dnajb6, Dnajb9, Dnajc1, Dnajc10, Dnajc11, Dnajc12, Dnajc13, Dnajc14, Dnajc15, Dnajc16, Dnajc17, Dnajc18, Dnajc19, Dnajc2, Dnajc21, Dnajc22, Dnajc24, Dnajc25, Dnajc27, Dnajc3, Dnajc30, Dnajc4, Dnajc5, Dnajc5b,
Dnajc5g, Dnajc6, Dnajc7, Dnajc8, Dnajc9, Dnal1, Dnal4, Dnali1, Dnase1l1, Dnase1l2, Dnase2a, Dner, Dnhd1, Dnlz, Dnm1, Dnm1l, Dnm2, Dnm3, Dnmt1, Dnmt3a, Dnmt3b, Dnmt3l, Dnpep, Dnttip1, Dnttip2,
Doc2a, Doc2b, Dock1, Dock10, Dock11, Dock2, Dock3, Dock4, Dock5, Dock6, Dock7, Dock8, Dock9, Dohh, Dok1, Dok2, Dok4, Dok5, Dok6, Dok7, Dolk, Dolpp1, Donson, Dop1a, Dop1b,
Dot1l, Dpagt1, Dpcd, Dpep2, Dpf1, Dpf2, Dpf3, Dph1, Dph2, Dph3, Dph5, Dph6, Dph7, Dpm1, Dpm2, Dpm3, Dpp10, Dpp4, Dpp6, Dpp8, Dpp9, Dppa3, Dppa4, Dpt, Dpy19l1,
Dpy19l2, Dpy19l3, Dpy19l4, Dpy30, Dpyd, Dpys, Dpysl2, Dpysl3, Dpysl4, Dpysl5, Dqx1, Dr1, Dram1, Dram2, Drap1, Draxin, Drc1, Drc10, Drc11, Drc11l, Drc2, Drc3, Drc4, Drc5, Drc8,
Drd1, Drd2, Drd3, Drd4, Drd5, Drg1, Drg2, Drgx, Drosha, Drp2, Dsc3, Dscam, Dscaml1, Dscc1, Dse, Dsel, Dsg2, Dsn1, Dsp, Dst, Dstn, Dstyk, Dtd1, Dtd2, Dtl,
Dtna, Dtnb, Dtnbp1, Dtwd1, Dtwd2, Dtx1, Dtx2, Dtx3, Dtx3l, Dtx4, Dtymk, Duox1, Duox2, Duoxa1, Duoxa2, Dus1l, Dus2, Dus4l, Dusp1, Dusp10, Dusp11, Dusp12, Dusp13, Dusp14, Dusp15,
Dusp16, Dusp18, Dusp19, Dusp2, Dusp22, Dusp23, Dusp26, Dusp3, Dusp4, Dusp5, Dusp6, Dusp7, Dusp8, Dusp9, Dut, Dux, Duxf3, Duxf4, Dvl1, Dvl2, Dvl3, Dxo, Dydc1, Dym, Dynap,
Dync1h1, Dync1i1, Dync1i2, Dync1li1, Dync1li2, Dync2h1, Dync2i1, Dync2li1, Dynll1, Dynll2, Dynlrb1, Dynlrb2, Dynlt1, Dynlt2b, Dynlt4, Dyrk1a, Dyrk1b, Dyrk2, Dyrk3, Dyrk4, Dysf, Dzank1, Dzip1, Dzip1l, Dzip3,
E030030I06Rik, E130114P18Rik, E130116L18Rik, E230025N22Rik, E2f1, E2f2, E2f3, E2f4, E2f5, E2f6, E2f7, E2f8, E4f1, Eaf1, Eaf2, Eapp, Ears2, Ebag9, Ebf1, Ebf2, Ebf3, Ebf4, Ebi3, Ebna1bp2, Ebpl,
Ecd, Ece1, Ece2, Ecel1, Ech1, Echdc1, Echdc2, Echdc3, Echs1, Eci1, Eci2, Eci3, Ecm1, Ecpas, Ecrg4, Ecscr, Ecsit, Ect2, Eda, Eda2r, Edar, Edaradd, Edc3, Edc4, Edem1,
Edem2, Edem3, Edf1, Edil3, Edn1, Edn2, Edn3, Ednra, Ednrb, Edrf1, Eea1, Eed, Eef1a1, Eef1a2, Eef1akmt1, Eef1akmt2, Eef1akmt3, Eef1akmt4, Eef1b2, Eef1d, Eef1e1, Eef1g, Eef2, Eef2k, Eef2kmt,
Eefsec, Eeig1, Eeig2, Eepd1, Efcab10, Efcab11, Efcab12, Efcab14, Efcab3, Efcab5, Efcab6, Efcab7, Efcab8, Efcab9, Efcc1, Efemp1, Efemp2, Efhc2, Efhd1, Efhd2, Efl1, Efna1, Efna2, Efna3, Efna4,
Efna5, Efnb1, Efnb2, Efnb3, Efr3a, Efr3b, Efs, Eftud2, Egf, Egfem1, Egfl6, Egfl7, Egflam, Egfr, Egln1, Egln2, Egln3, Egr1, Egr2, Egr3, Egr4, Ehbp1, Ehbp1l1, Ehd1, Ehd2,
Ehd3, Ehd4, Ehf, Ehhadh, Ehmt1, Ehmt2, Ei24, Eid1, Eid2, Eid2b, Eif1, Eif1a, Eif1ad, Eif1ax, Eif1b, Eif2a, Eif2ak1, Eif2ak2, Eif2ak3, Eif2ak4, Eif2b1, Eif2b2, Eif2b3, Eif2b4, Eif2b5,
Eif2d, Eif2s1, Eif2s2, Eif2s3x, Eif2s3y, Eif3a, Eif3b, Eif3c, Eif3d, Eif3e, Eif3f, Eif3g, Eif3h, Eif3i, Eif3j1, Eif3j2, Eif3k, Eif3l, Eif3m, Eif4a1, Eif4a2, Eif4a3, Eif4b, Eif4e, Eif4e2,
Eif4e3, Eif4ebp1, Eif4ebp2, Eif4ebp3, Eif4enif1, Eif4g1, Eif4g2, Eif4g3, Eif4h, Eif5, Eif5a, Eif5a2, Eif5b, Eif6, Eipr1, Elac1, Elac2, Elane, Elapor1, Elapor2, Elavl1, Elavl2, Elavl3, Elavl4, Elf1,
Elf2, Elf3, Elf4, Elf5, Elfn1, Elfn2, Elk3, Elk4, Ell, Ell2, Ell3, Elmo1, Elmo2, Elmo3, Elmod1, Elmod2, Elmod3, Eln, Eloa, Elob, Eloc, Elof1, Elovl1, Elovl2, Elovl3,
Elovl4, Elovl5, Elovl6, Elovl7, Elp1, Elp2, Elp3, Elp4, Elp5, Emb, Emc1, Emc10, Emc2, Emc3, Emc4, Emc6, Emc7, Emc8, Emc9, Emcn, Emd, Eme1, Eme2, Emg1, Emid1,
Emilin1, Emilin2, Emilin3, Eml1, Eml2, Eml3, Eml4, Eml5, Eml6, Emp1, Emp2, Emp3, Emsy, Emx1, Emx2, En1, En2, Enah, Enam, Enc1, Endod1, Endog, Endov, Eng, Engase,
Enho, Enkd1, Enkur, Eno1, Eno2, Eno3, Eno4, Enoph1, Enox1, Enox2, Enpep, Enpp1, Enpp2, Enpp3, Enpp4, Enpp5, Enthd1, Entpd1, Entpd2, Entpd3, Entpd5, Entpd6, Entpd7, Entpd8, Entr1,
Entrep1, Entrep2, Entrep3, Eny2, Eogt, Eomes, Ep300, Ep400, Epas1, Epb41, Epb41l1, Epb41l2, Epb41l3, Epb41l4a, Epb41l4b, Epb41l5, Epc1, Epc2, Epcam, Epdr1, Epg5, Epgn, Epha1, Epha10, Epha2,
Epha3, Epha4, Epha5, Epha6, Epha7, Epha8, Ephb1, Ephb2, Ephb3, Ephb4, Ephb6, Ephx1, Ephx2, Ephx3, Ephx4, Epm2a, Epm2aip1, Epn1, Epn2, Epn3, Epo, Epop, Epor, Eprs1, Eps15,
Eps15l1, Eps8, Eps8l1, Eps8l2, Epx, Epyc, Eral1, Erap1, Erbb2, Erbb3, Erbb4, Erbin, Erc1, Erc2, Ercc1, Ercc2, Ercc4, Ercc5, Ercc6, Ercc6l, Ercc6l2, Ercc8, Ereg, Erfe, Erg,
Erg28, Ergic1, Ergic2, Ergic3, Erh, Eri1, Eri2, Eri3, Erich1, Erich2, Erich3, Erich5, Erich6, Erich6b, Erlec1, Erlin1, Erlin2, Erln, Ermap, Ermn, Ermp1, Ern1, Ern2, Ero1a, Ero1b,
Erp27, Erp29, Erp44, Errfi1, Erv3, Esam, Esco1, Esco2, Esd, Esf1, Esm1, Esp24, Esp8, Espl1, Espn, Espnl, Esr1, Esr2, Esrp1, Esrp2, Esrra, Esrrb, Esrrg, Ess2, Esx1,
Esyt1, Esyt2, Esyt3, Etaa1, Etf1, Etfa, Etfb, Etfbkmt, Etfdh, Etfrf1, Ethe1, Etl4, Etnk1, Etnk2, Etnppl, Ets1, Ets2, Etv1, Etv2, Etv3, Etv4, Etv5, Etv6, Eva1a, Eva1b,
Eva1c, Evc, Evc2, Evi2a, Evi2b, Evi5, Evi5l, Evl, Evpl, Evx1, Evx2, Ewsr1, Exd1, Exo1, Exo5, Exoc1, Exoc1l, Exoc2, Exoc3, Exoc3l, Exoc3l2, Exoc3l4, Exoc4, Exoc5, Exoc6,
Exoc6b, Exoc7, Exoc8, Exog, Exosc1, Exosc10, Exosc2, Exosc3, Exosc4, Exosc5, Exosc7, Exosc8, Exosc9, Exph5, Ext1, Ext2, Extl1, Extl2, Extl3, Eya1, Eya2, Eya3, Eya4, Ezh1, Ezh2,
Ezhip, Ezr, F10, F11r, F2, F2r, F2rl1, F2rl2, F3, F5, F8, F930015N05Rik, F930017D23Rik, Fa2h, Faah, Faap100, Faap20, Faap24, Fabp12, Fabp3, Fabp5, Fabp7, Fadd, Fads1, Fads2,
Fads3, Fads6, Faf1, Faf2, Fah, Fahd1, Fahd2a, Faim, Faim2, Faiml, Fam107a, Fam107b, Fam110a, Fam110b, Fam110c, Fam110d, Fam114a1, Fam114a2, Fam117a, Fam117b, Fam120a, Fam120b, Fam124a, Fam124b, Fam131a,
Fam131b, Fam131c, Fam133b, Fam135a, Fam135b, Fam13a, Fam13b, Fam13c, Fam149a, Fam149b, Fam151a, Fam151b, Fam161a, Fam161b, Fam162a, Fam162b, Fam163a, Fam163b, Fam167a, Fam167b, Fam168a, Fam168b, Fam169a, Fam169b, Fam171a1,
Fam171a2, Fam171b, Fam174a, Fam174b, Fam174c, Fam178b, Fam181a, Fam181b, Fam184a, Fam184b, Fam185a, Fam186a, Fam187b, Fam193a, Fam199x, Fam204a, Fam20a, Fam20b, Fam20c, Fam216a, Fam217a, Fam217b, Fam219a, Fam219b, Fam220a,
Fam221a, Fam221b, Fam222a, Fam222b, Fam227a, Fam227b, Fam228b, Fam229a, Fam229b, Fam234a, Fam234b, Fam237b, Fam241a, Fam241b, Fam25a, Fam32a, Fam3a, Fam3b, Fam3c, Fam43a, Fam43b, Fam47e, Fam50a, Fam53a, Fam53b,
Fam53c, Fam72a, Fam76a, Fam76b, Fam78a, Fam78b, Fam81a, Fam89a, Fam89b, Fam8a1, Fam90a1b, Fam91a1, Fam98a, Fam98b, Fam98c, Fan1, Fanca, Fancc, Fancd2, Fance, Fancf, Fancg, Fanci, Fancl, Fancm,
Fank1, Far1, Far2, Farp1, Farp2, Fars2, Farsa, Farsb, Fas, Fasl, Fasn, Fastk, Fastkd1, Fastkd2, Fastkd3, Fastkd5, Fat1, Fat3, Fat4, Fau, Faxc, Fbf1, Fbh1, Fbl, Fblim1,
Fbll1, Fbln1, Fbln2, Fbln5, Fbln7, Fbn1, Fbn2, Fbp1, Fbp2, Fbrsl1, Fbxl12, Fbxl13, Fbxl14, Fbxl15, Fbxl16, Fbxl17, Fbxl18, Fbxl19, Fbxl2, Fbxl20, Fbxl21, Fbxl3, Fbxl4, Fbxl5, Fbxl6,
Fbxl7, Fbxl8, Fbxl9, Fbxo10, Fbxo11, Fbxo15, Fbxo16, Fbxo17, Fbxo2, Fbxo21, Fbxo22, Fbxo24, Fbxo25, Fbxo27, Fbxo28, Fbxo3, Fbxo30, Fbxo31, Fbxo32, Fbxo33, Fbxo34, Fbxo36, Fbxo38, Fbxo39, Fbxo4,
Fbxo40, Fbxo41, Fbxo42, Fbxo43, Fbxo44, Fbxo45, Fbxo46, Fbxo47, Fbxo48, Fbxo5, Fbxo6, Fbxo7, Fbxo8, Fbxo9, Fbxw10, Fbxw11, Fbxw17, Fbxw19, Fbxw2, Fbxw4, Fbxw5, Fbxw7, Fbxw8, Fbxw9, Fcer1a,
Fcer1g, Fcf1, Fcgbp, Fcgbpl1, Fcgr1, Fcgr2b, Fcgr3, Fcgrt, Fcho1, Fchsd1, Fchsd2, Fcmr, Fcnb, Fcor, Fcrl1, Fcrlb, Fcsk, Fdft1, Fdps, Fdx1, Fdx2, Fdxacb1, Fdxr, Fech, Fem1a,
Fem1al, Fem1b, Fem1c, Fen1, Fer, Fer1l4, Fer1l5, Ferd3l, Fermt1, Fermt2, Ferry3, Fes, Fetub, Fev, Fez1, Fez2, Fezf1, Fezf2, Ffar1, Ffar2, Ffar3, Ffar4, Fgd1, Fgd2, Fgd3,
Fgd4, Fgd5, Fgd6, Fgf1, Fgf10, Fgf11, Fgf12, Fgf13, Fgf14, Fgf15, Fgf16, Fgf17, Fgf18, Fgf2, Fgf20, Fgf22, Fgf23, Fgf3, Fgf4, Fgf5, Fgf6, Fgf7, Fgf8, Fgf9, Fgfbp3,
Fgfr1, Fgfr1op2, Fgfr2, Fgfr3, Fgfr4, Fgfrl1, Fgg, Fggy, Fgl1, Fgl2, Fgr, Fh1, Fhad1, Fhdc1, Fhip1a, Fhip1b, Fhip2a, Fhip2b, Fhit, Fhl1, Fhl2, Fhl3, Fhl4, Fhod1, Fhod3,
Fibcd1, Fibin, Fibp, Ficd, Figla, Fign, Fignl1, Fignl2, Filip1, Filip1l, Fimp1, Fip1l1, Fis1, Fitm1, Fitm2, Fiz1, Fjx1, Fkbp10, Fkbp11, Fkbp14, Fkbp15, Fkbp1a, Fkbp1b, Fkbp2, Fkbp3,
Fkbp4, Fkbp5, Fkbp6, Fkbp7, Fkbp8, Fkbp9, Fkbpl, Fkrp, Fktn, Flacc1, Flad1, Flcn, Fli1, Flii, Flna, Flnb, Flnc, Flot1, Flot2, Flrt1, Flrt2, Flrt3, Flt1, Flt3, Flt3l,
Flt4, Flvcr1, Flvcr2, Flywch1, Flywch2, Fmc1, Fmn1, Fmn2, Fmnl1, Fmnl2, Fmnl3, Fmo1, Fmo2, Fmo4, Fmo5, Fmod, Fmr1, Fn1, Fn3k, Fn3krp, Fnbp1, Fnbp1l, Fnbp4, Fndc1, Fndc10,
Fndc11, Fndc3a, Fndc3b, Fndc3c1, Fndc4, Fndc5, Fndc7, Fnip2, Fnta, Fntb, Focad, Folh1, Folr1, Fos, Fosb, Fosl1, Fosl2, Foxa1, Foxa2, Foxa3, Foxb1, Foxb2, Foxc1, Foxc2, Foxd1,
Foxd2, Foxd4, Foxe1, Foxe3, Foxf1, Foxf2, Foxg1, Foxi1, Foxi2, Foxi3, Foxj1, Foxj2, Foxj3, Foxk1, Foxk2, Foxl1, Foxl2, Foxl3, Foxm1, Foxn2, Foxn3, Foxn4, Foxo1, Foxo3, Foxo4,
Foxo6, Foxp1, Foxp2, Foxp4, Foxq1, Foxr1, Foxred1, Foxred2, Foxs1, Fpgs, Fpgt, Fpr1, Fra10ac1, Fras1, Frat1, Frat2, Frem1, Frem2, Frem3, Frg1, Frg2f1, Frmd3, Frmd4a, Frmd4b, Frmd5,
Frmd6, Frmd8, Frmpd1, Frmpd4, Frrs1, Frrs1l, Frs2, Frs3, Fry, Fryl, Frzb, Fsbp, Fscn1, Fscn2, Fsd1, Fsd1l, Fshb, Fsip1, Fsip2, Fst, Fstl1, Fstl3, Fstl4, Fstl5, Ftcd,
Fth1, Fthl17a, Ftl1, Ftl1-ps1, Fto, Ftsj3, Fubp1, Fubp3, Fuca1, Fuca2, Fundc1, Fundc2, Fuom, Furin, Fus, Fut1, Fut10, Fut2, Fut2b, Fut4, Fut7, Fut8, Fut9, Fuz, Fv1,
Fxn, Fxr1, Fxr2, Fxyd1, Fxyd2, Fxyd3, Fxyd5, Fxyd6, Fxyd7, Fyb1, Fyb2, Fyco1, Fyn, Fyttd1, Fzd1, Fzd10, Fzd2, Fzd3, Fzd4, Fzd5, Fzd6, Fzd7, Fzd8, Fzd9, Fzr1,
G0s2, G2e3, G3bp1, G3bp2, G430095P16Rik, G6pc2, G6pc3, G6pdx, Gaa, Gab1, Gab2, Gab3, Gabarap, Gabarapl1, Gabarapl2, Gabbr1, Gabbr2, Gabpa, Gabpb1, Gabpb2, Gabra1, Gabra2, Gabra4, Gabra5, Gabrb1,
Gabrb2, Gabrb3, Gabrd, Gabrg1, Gabrg3, Gabrp, Gabrq, Gabrr2, Gabrr3, Gad1, Gad2, Gadd45a, Gadd45b, Gadd45g, Gadd45gip1, Gadl1, Gak, Gal, Gal3st1, Gal3st3, Gal3st4, Gale, Galk1, Galk2, Galns,
Galnt1, Galnt10, Galnt11, Galnt12, Galnt13, Galnt14, Galnt15, Galnt16, Galnt17, Galnt18, Galnt2, Galnt3, Galnt4, Galnt5, Galnt6, Galnt7, Galnt9, Galp, Galr1, Galr2, Galr3, Galt, Gamt, Gan, Ganab,
Ganc, Gap43, Gapdh, Gapdhs, Gapvd1, Gar1, Garem1, Garem2, Garin2, Garin3, Garin4, Garin5a, Garin5b, Garnl3, Garre1, Gars1, Gart, Gas1, Gas2, Gas2l1, Gas2l2, Gas2l3, Gas6, Gas7, Gask1a,
Gask1b, Gata1, Gata2, Gata3, Gata3os, Gata3un, Gata4, Gata5, Gata6, Gatad1, Gatad2a, Gatad2b, Gatb, Gatc, Gatd1, Gatd3a, Gatm, Gba2, Gbe1, Gbf1, Gbp11, Gbp4, Gbp5, Gbp7, Gbp8,
Gbp9, Gbx1, Gbx2, Gca, Gcat, Gcc1, Gcc2, Gcdh, Gcfc2, Gcg, Gcgr, Gch1, Gchfr, Gck, Gckr, Gclc, Gclm, Gcm2, Gcn1, Gcnt1, Gcnt2, Gcnt4, Gcnt7, Gcsh, Gda,
Gdap1l1, Gdap2, Gde1, Gdf1, Gdf10, Gdf11, Gdf2, Gdf5, Gdf6, Gdf7, Gdf9, Gdi1, Gdi2, Gdnf, Gdpd1, Gdpd2, Gdpd5, Gdpgp1, Gem, Gemin2, Gemin4, Gemin5, Gemin7, Gen1, Get1,
Get3, Get4, Gfap, Gfer, Gfi1b, Gfm1, Gfm2, Gfod1, Gfod2, Gfpt1, Gfpt2, Gfra1, Gfra2, Gfra3, Gfra4, Gfral, Gfy, Gga1, Gga2, Gga3, Ggact, Ggct, Ggcx, Ggh, Ggn,
Ggnbp1, Ggnbp2, Ggps1, Ggt1, Ggt5, Ggt6, Ggt7, Ggta1, Gh, Ghdc, Ghitm, Ghr, Ghrh, Ghsr, Gid4, Gid8, Gigyf2, Gimap1, Gimap3, Gimap6, Gimap7, Gimap8, Gimap9, Gin1, Ginm1,
Gins1, Gins2, Gins3, Gins4, Gipc1, Gipc2, Gipc3, Git1, Git2, Gja1, Gja3, Gja4, Gja5, Gjb1, Gjb2, Gjb3, Gjb4, Gjb6, Gjc1, Gjc2, Gjd2, Gjd3, Gk, Gk5, Gkap1,
Gkn1, Gkn2, Gkn3, Glb1, Glb1l, Glb1l2, Glcci1, Glce, Gldc, Gldn, Gle1, Glg1, Gli1, Gli2, Gli3, Glipr1l2, Glipr2, Glis1, Glis2, Glis3, Glmn, Glmp, Glo1, Glod4, Glp1r,
Glp2r, Glra1, Glrb, Glrx, Glrx2, Glrx3, Glrx5, Gls, Gls2, Glt1d1, Glt28d2, Glt6d2, Glt8d1, Glt8d2, Gltp, Gltpd2, Glud1, Glul, Glyat, Glyctk, Glyr1, Gm10190, Gm10234, Gm10271, Gm10295,
Gm10300, Gm10306, Gm10308, Gm10382, Gm10392, Gm10406, Gm10428, Gm10447, Gm10542, Gm10549, Gm10577, Gm10642, Gm10643, Gm10644, Gm10645, Gm10684, Gm10699, Gm10715, Gm10717, Gm10718, Gm10719, Gm10720, Gm10721, Gm10722, Gm10735,
Gm10762, Gm10775, Gm10778, Gm10782, Gm10800, Gm10803, Gm10837, Gm10840, Gm10912, Gm10941, Gm10959, Gm10961, Gm10964, Gm11020, Gm11037, Gm11042, Gm11077, Gm11084, Gm11096, Gm11110, Gm11111, Gm11114, Gm11116, Gm11168, Gm11175,
Gm1123, Gm11437, Gm11444, Gm11733, Gm11939, Gm11992, Gm12117, Gm12185, Gm12258, Gm12695, Gm128, Gm12830, Gm13090, Gm13199, Gm13274, Gm13278, Gm13283, Gm13889, Gm14214, Gm14393, Gm14548, Gm14569, Gm15217, Gm1527, Gm15446,
Gm1553, Gm1587, Gm16181, Gm16253, Gm16485, Gm16503, Gm17174, Gm17268, Gm17324, Gm17374, Gm17402, Gm17428, Gm17535, Gm17606, Gm17662, Gm19345, Gm19426, Gm19684, Gm1979, Gm19965, Gm20390, Gm20403, Gm20422, Gm20431, Gm20441,
Gm20449, Gm20481, Gm20503, Gm20517, Gm20518, Gm20521, Gm20532, Gm20547, Gm20661, Gm20662, Gm20671, Gm20695, Gm20696, Gm20708, Gm20715, Gm20730, Gm21028, Gm21738, Gm2174, Gm21834, Gm21886, Gm21905, Gm21915, Gm21969, Gm21974,
Gm21976, Gm21981, Gm21983, Gm21985, Gm21992, Gm2237, Gm266, Gm26620, Gm2663, Gm26920, Gm26938, Gm26965, Gm27021, Gm27029, Gm28036, Gm28042, Gm28043, Gm28044, Gm28047, Gm28051, Gm28053, Gm28230, Gm28305, Gm28308, Gm28434,
Gm28557, Gm28778, Gm2897, Gm29394, Gm29427, Gm29609, Gm2974, Gm2a, Gm3086, Gm3164, Gm3248, Gm3252, Gm3336, Gm3411, Gm3468, Gm3604, Gm3625, Gm3667, Gm37240, Gm3727, Gm3739, Gm37988, Gm4131, Gm42420, Gm42543,
Gm42669, Gm42688, Gm42791, Gm42878, Gm42957, Gm43517, Gm43552, Gm43720, Gm4491, Gm4707, Gm4791, Gm4861, Gm49342, Gm49486, Gm49948, Gm5084, Gm5089, Gm5105, Gm5113, Gm5114, Gm5134, Gm5148, Gm525, Gm527, Gm5431,
Gm5447, Gm5464, Gm5468, Gm5475, Gm5617, Gm5627, Gm57858, Gm6034, Gm6569, Gm6658, Gm6871, Gm6899, Gm7008, Gm7276, Gm8108, Gm8113, Gm8127, Gm8206, Gm8237, Gm826, Gm8369, Gm8439, Gm973, Gm9776, Gm9817,
Gm9821, Gm9837, Gm9881, Gm9903, Gm9918, Gm9922, Gm9925, Gm9936, Gm9945, Gm9949, Gm9955, Gm9956, Gm9958, Gm9978, Gm9996, Gmcl1, Gmds, Gmeb1, Gmeb2, Gmfb, Gmfg, Gmip, Gmnn, Gmppa, Gmppb,
Gmpr, Gmpr2, Gna11, Gna12, Gna13, Gna14, Gnai1, Gnai2, Gnai3, Gnal, Gnao1, Gnaq, Gnas, Gnat1, Gnat2, Gnaz, Gnb1, Gnb1l, Gnb2, Gnb4, Gnb5, Gne, Gng10, Gng11, Gng12,
Gng13, Gng2, Gng3, Gng4, Gng5, Gng7, Gng8, Gngt2, Gnl1, Gnl2, Gnl3, Gnl3l, Gnmt, Gnpat, Gnpda1, Gnpda2, Gnpnat1, Gnptab, Gnptg, Gnrhr, Gns, Golga1, Golga2, Golga3, Golga4,
Golga5, Golga7, Golga7b, Golgb1, Golim4, Golm1, Golm2, Golph3, Golph3l, Golt1b, Gon4l, Gon7, Gopc, Gorab, Gorasp1, Gorasp2, Gosr1, Gosr2, Got1, Got2, Gp1ba, Gp1bb, Gpaa1, Gpalpp1, Gpam,
Gpank1, Gpat2, Gpat3, Gpat4, Gpatch1, Gpatch11, Gpatch2, Gpatch2l, Gpatch3, Gpatch4, Gpatch8, Gpbp1, Gpbp1l1, Gpc1, Gpc2, Gpc3, Gpc4, Gpc5, Gpc6, Gpcpd1, Gpd1l, Gpd2, Gpha2, Gphn, Gphr,
Gpi1, Gpihbp1, Gpkow, Gpld1, Gpm6a, Gpm6b, Gpn1, Gpn2, Gpn3, Gpnmb, Gpr101, Gpr107, Gpr108, Gpr12, Gpr132, Gpr135, Gpr137, Gpr137b, Gpr137c, Gpr139, Gpr141, Gpr141b, Gpr142, Gpr143, Gpr146,
Gpr149, Gpr150, Gpr153, Gpr155, Gpr156, Gpr157, Gpr158, Gpr15lg, Gpr160, Gpr161, Gpr162, Gpr171, Gpr173, Gpr176, Gpr18, Gpr180, Gpr183, Gpr19, Gpr20, Gpr21, Gpr25, Gpr26, Gpr27, Gpr3, Gpr35,
Gpr37, Gpr39, Gpr4, Gpr45, Gpr50, Gpr6, Gpr62, Gpr63, Gpr65, Gpr68, Gpr75, Gpr83, Gpr85, Gpr88, Gprasp1, Gprasp3, Gprc5a, Gprc5b, Gprc5c, Gprin1, Gprin3, Gps1, Gps2, Gpsm1, Gpsm2,
Gpt2, Gpx1, Gpx3, Gpx4, Gpx7, Gpx8, Gramd1a, Gramd1b, Gramd1c, Gramd2a, Gramd2b, Gramd4, Grap, Grb10, Grb14, Grb2, Grb7, Grcc10, Greb1, Greb1l, Grem1, Grem2, Grep1, Grhl1, Grhl2,
Grhl3, Grhpr, Gria1, Gria2, Gria3, Gria4, Grid1, Grid2, Grid2ip, Grifin, Grik2, Grik3, Grik4, Grik5, Grin1, Grin2a, Grin2b, Grin2c, Grin2d, Grin3a, Grin3b, Grina, Grip1, Grip2, Grk1,
Grk2, Grk3, Grk4, Grk5, Grk6, Grm1, Grm2, Grm3, Grm4, Grm5, Grm6, Grm7, Grm8, Grn, Grp, Grpel1, Grpel2, Grsf1, Grtp1, Grwd1, Grxcr2, Gsap, Gsc, Gsc2, Gscdt,
Gsdma, Gsdma2, Gsdma3, Gsdmc, Gsdmd, Gsdme, Gse1, Gsg1, Gsg1l, Gsg1l2, Gsk3a, Gsk3b, Gskip, Gsn, Gspt1, Gss, Gsta2, Gsta4, Gsta5, Gstcd, Gstk1, Gstm1, Gstm5, Gstm6, Gstm7,
Gsto1, Gsto2, Gstp1, Gstp2, Gstp3, Gstt1, Gstt2, Gstt3, Gstz1, Gsx1, Gsx2, Gtf2a1, Gtf2a1l, Gtf2a2, Gtf2b, Gtf2e1, Gtf2e2, Gtf2f1, Gtf2f2, Gtf2h1, Gtf2h2, Gtf2h3, Gtf2h4, Gtf2h5, Gtf2i,
Gtf2ird1, Gtf2ird2, Gtf3a, Gtf3c1, Gtf3c2, Gtf3c3, Gtf3c4, Gtf3c5, Gtf3c6, Gtpbp1, Gtpbp10, Gtpbp2, Gtpbp3, Gtpbp4, Gtpbp6, Gtpbp8, Gtse1, Gtsf1, Gtsf2, Guca1a, Guca1b, Guca2b, Gucd1, Gucy1a1, Gucy1a2,
Gucy1b1, Gucy1b2, Gucy2c, Gucy2e, Guf1, Guk1, Gulp1, Gusb, Gxylt1, Gxylt2, Gyg1, Gypa, Gypc, Gys1, Gzf1, Gzmd, Gzmf, Gzmn, H13, H1f0, H1f1, H1f10, H1f2, H1f3, H1f4,
H1f5, H1f9, H2-Ab1, H2-D1, H2-DMb2, H2-K1, H2-M1, H2-M2, H2-M5, H2-Ob, H2-Q1, H2-Q10, H2-Q2, H2-Q4, H2-Q6, H2-Q7, H2-T10, H2-T13, H2-T22, H2-T23, H2-T24, H2-T25, H2-T3, H2-T5, H2ac1,
H2ac10, H2ac11, H2ac12, H2ac13, H2ac15, H2ac18, H2ac21, H2ac22, H2ac23, H2ac25, H2ac4, H2ac6, H2ac7, H2ac8, H2ax, H2az1, H2az2, H2bc1, H2bc12, H2bc14, H2bc18, H2bc21, H2bc22, H2bc27, H2bc3,
H2bc4, H2bc7, H2bc9, H2bl1, H2bw2, H3-3a, H3c1, H3c2, H4c1, H60b, H6pd, Haao, Habp2, Habp4, Hacd1, Hacd2, Hacd3, Hacd4, Hace1, Hacl1, Hacl2, Hadh, Hadha, Hadhb, Hagh,
Haghl, Hal, Hand1, Hand2, Hap1, Hapln1, Hapln2, Hapln3, Hapln4, Harbi1, Hars1, Hars2, Has1, Has2, Has3, Haspin, Hat1, Haus1, Haus2, Haus3, Haus4, Haus5, Haus6, Haus7, Haus8,
Havcr2, Hax1, Hba-x, Hbegf, Hbp1, Hbq1a, Hbq1b, Hbs1l, Hc, Hcar1, Hccs, Hcfc1, Hcfc2, Hck, Hcn1, Hcn2, Hcn3, Hcn4, Hcrt, Hcrtr1, Hcrtr2, Hcst, Hdac1, Hdac10, Hdac11,
Hdac4, Hdac5, Hdac6, Hdac7, Hdac8, Hdc, Hddc2, Hddc3, Hdgf, Hdgfl1, Hdgfl2, Hdgfl3, Hdhd2, Hdhd3, Hdhd5, Hdlbp, Heatr1, Heatr3, Heatr5a, Heatr5b, Heatr6, Hebp2, Heca, Hectd1, Hectd2,
Hectd3, Hectd4, Hecw1, Hecw2, Heg1, Helb, Hells, Helq, Helt, Helz, Helz2, Hemgn, Hemk1, Hemk2, Henmt1, Hepacam2, Heph, Herc1, Herc2, Herc3, Herc4, Herc6, Herpud1, Herpud2, Hes1,
Hes2, Hes3, Hes5, Hes6, Hes7, Hesx1, Hexa, Hexb, Hexd, Hexim1, Hexim2, Hey2, Heyl, Hfe, Hfm1, Hgd, Hgfac, Hgh1, Hgs, Hgsnat, Hhat, Hhex, Hhip, Hhipl1, Hhipl2,
Hibadh, Hibch, Hic1, Hic2, Hid1, Hif1a, Hif1an, Hif3a, Higd1a, Higd1b, Higd1c, Higd2a, Hikeshi, Hilpda, Hinfp, Hint1, Hint2, Hint3, Hip1, Hip1r, Hipk1, Hipk2, Hipk3, Hipk4, Hira,
Hirip3, Hist1h2ap, Hivep1, Hivep2, Hivep3, Hjurp, Hjv, Hk1, Hk2, Hkdc1, Hlcs, Hlf, Hltf, Hlx, Hmbox1, Hmbs, Hmces, Hmcn1, Hmcn2, Hmg20a, Hmg20b, Hmga1, Hmga2, Hmgb1, Hmgb2,
Hmgb3, Hmgcll1, Hmgcr, Hmgcs1, Hmgcs2, Hmgn1, Hmgn2, Hmgn3, Hmgxb3, Hmgxb4, Hmmr, Hmox1, Hmox2, Hmx1, Hmx2, Hmx3, Hnf1a, Hnf1b, Hnf4a, Hnmt, Hnrnpa0, Hnrnpa1, Hnrnpa2b1, Hnrnpa3, Hnrnpab,
Hnrnpc, Hnrnpd, Hnrnpdl, Hnrnpf, Hnrnph1, Hnrnph3, Hnrnpk, Hnrnpl, Hnrnpll, Hnrnpm, Hnrnpr, Hnrnpu, Hnrnpul1, Hnrnpul2, Hoatz, Hoga1, Homer1, Homer2, Homer3, Homez, Hook1, Hook2, Hook3, Hopx, Hormad1,
Hormad2, Hoxa1, Hoxa10, Hoxa11, Hoxa2, Hoxa3, Hoxa4, Hoxa5, Hoxa6, Hoxa7, Hoxa9, Hoxb1, Hoxb13, Hoxb2, Hoxb3, Hoxb4, Hoxb5, Hoxb6, Hoxb7, Hoxb8, Hoxb9, Hoxc10, Hoxc11, Hoxc12, Hoxc13,
Hoxc4, Hoxc5, Hoxc6, Hoxc8, Hoxc9, Hoxd1, Hoxd10, Hoxd12, Hoxd13, Hoxd3, Hoxd4, Hoxd8, Hoxd9, Hp1bp3, Hpca, Hpcal1, Hpcal4, Hpd, Hpdl, Hpf1, Hpgd, Hpgds, Hpn, Hprt1, Hps1,
Hps3, Hps4, Hps5, Hps6, Hpse, Hpse2, Hr, Hras, Hrct1, Hrh1, Hrh2, Hrh3, Hrh4, Hrk, Hrob, Hs1bp3, Hs2st1, Hs3st1, Hs3st2, Hs3st3a1, Hs3st3b1, Hs3st4, Hs3st5, Hs3st6, Hs6st1,
Hs6st2, Hs6st3, Hsbp1, Hscb, Hsd11b1, Hsd11b2, Hsd17b1, Hsd17b10, Hsd17b11, Hsd17b12, Hsd17b13, Hsd17b14, Hsd17b3, Hsd17b4, Hsd17b6, Hsd17b7, Hsd17b8, Hsd3b7, Hsdl1, Hsdl2, Hsf1, Hsf2bp, Hsf4, Hsf5, Hsp90aa1,
Hsp90ab1, Hsp90b1, Hspa12a, Hspa12b, Hspa13, Hspa14, Hspa1a, Hspa1b, Hspa1l, Hspa2, Hspa4, Hspa4l, Hspa5, Hspa8, Hspa9, Hspb1, Hspb2, Hspb3, Hspb6, Hspb7, Hspb8, Hspb9, Hspbap1, Hspbp1, Hspd1,
Hspe1, Hspg2, Hsph1, Htatip2, Htatsf1, Htr1a, Htr1b, Htr1d, Htr1f, Htr2a, Htr2b, Htr2c, Htr3a, Htr3b, Htr4, Htr5a, Htr5b, Htr6, Htr7, Htra1, Htra2, Htra3, Htra4, Hunk, Hus1,
Hus1b, Huwe1, Hvcn1, Hyal1, Hyal2, Hycc1, Hycc2, Hydin, Hyi, Hykk, Hyls1, Hyou1, Hypk, Iah1, Iars1, Iars2, Iba57, Ibtk, Ica1, Ica1l, Icam1, Icam2, Icam5, Ice1, Ice2,
Icmt, Icos, Icosl, Id1, Id2, Id3, Id4, Ide, Idh1, Idh2, Idh3a, Idh3b, Idh3g, Idi1, Idnk, Ido1, Ido2, Idua, Ier2, Ier3, Ier3ip1, Ier5, Ier5l, Iffo1, Iffo2,
Ifi27, Ifi30, Ifi35, Ifi47, Ifih1, Ifit1, Ifit2, Ifit3b, Ifitm1, Ifitm10, Ifitm2, Ifitm6, Ifitm7, Ifna1, Ifna15, Ifnar1, Ifnar2, Ifngr1, Ifngr2, Ifnlr1, Ifnz, Ifrd1, Ifrd2, Ift122, Ift140
